Organism: Schizosaccharomyces pombe
Source: Gene Ontology annotations
Aspect: molecular function
Evidence codes: IEA electronic annotation

Genes annotated directly (1):
- ura2 (dihydroorotase Ura2): enables, IEA

Further genes annotated to more specific terms (3):
SPOM_SPAC11D3.15 SPOM_SPAC11D3.14C SPOM_SPCC285.04

GO term: hydrolase activity, acting on carbon-nitrogen (but not peptide) bonds, in cyclic amides
Catalysis of the hydrolysis of any non-peptide carbon-nitrogen bond in a cyclic amide.
Identifier: GO:0016812
Parent terms: is a hydrolase activity, acting on carbon-nitrogen (but not peptide) bonds
Child terms with annotated genes: dihydroorotase activity (1); 5-oxoprolinase (ATP-hydrolyzing) activity (2); hydroxyisourate hydrolase activity (1)
